# increased renal tubule apoptosis

Organism: Mus musculus (genes given as human orthologs)
Source: Harmonizome dataset MPO Gene-Phenotype Associations
Set type: phenotype
Association: gene-phenotype associations from phenotyping studies of knockout mice
Measurement: association by various assays depending on phenotype

increase in the number of renal tubule cells undergoing programmed cell death (Mammalian Phenotype Ontology, MP_0004153)

Genes (11):
- GLIS2 (GLIS family zinc finger 2)
- HELLS (helicase, lymphoid specific)
- TRPV5 (transient receptor potential cation channel subfamily V member 5)
- RRM2B (ribonucleotide reductase regulatory TP53 inducible subunit M2B)
- MAFB (MAF bZIP transcription factor B)
- LRRK2 (leucine rich repeat kinase 2)
- HMOX1 (heme oxygenase 1)
- TFAP2B (transcription factor AP-2 beta)
- NOS3 (nitric oxide synthase 3)
- PKHD1 (PKHD1 ciliary IPT domain containing fibrocystin/polyductin)
- DCN (decorin)

Link: http://www.informatics.jax.org/searches/Phat.cgi?id=MP:0004153
